Organism: Rattus norvegicus
Source: Rat Genome Database disease ontology annotations
Evidence codes: ISO sequence orthology

Genes annotated directly (1):
- Ptpn11 (protein tyrosine phosphatase, non-receptor type 11): ISO from ClinVar PMID:11992261

Disease: Horner Syndrome, Congenital
Identifier: DOID:9000414
Parent terms: is a Horner's syndrome
